ZK-CDK
Homo sapiens, Probes & Drugs

Targets (10):
- CA2 (carbonic anhydrase 2): biochemical pActivity 6.29
- CCND1 (cyclin D1): biochemical pActivity 7.21
- CCNH (cyclin H): biochemical pActivity 7.07
- CCNT1 (cyclin T1): biochemical pActivity 8.3
- CDK1 (cyclin dependent kinase 1): biochemical pActivity 7.3
- CDK2 (cyclin dependent kinase 2): biochemical pActivity 8.4
- CDK4 (cyclin dependent kinase 4): biochemical pActivity 7.21
- CDK7 (cyclin dependent kinase 7): biochemical pActivity 7.07
- CDK9 (cyclin dependent kinase 9): biochemical pActivity 8.3
- KDR (kinase insert domain receptor): biochemical pActivity 7.47
